microRNA: rno-miR-465-5p
Species: Rattus norvegicus
Database: miRDB v6.0
Method: targets predicted by MirTarget, scored from 50 to 100; a score above 80 is most likely real

Predicted targets, score 80 to 90 (85):
Acnat2, Alg6, Ankrd55, Ap5z1, Artn, Batf, Blnk, Btbd1, C1h11orf58, C8a, Cbx8, Cebpg, Celf3, Cfap20, Chrnd, Cldn18, Ctnnd2, Depdc7, Dgkb, Dip2a, Dmrta1, Dok6, Ehmt1, Entr1, Exosc8,
Fbxl3, Fnip1, Gabrb3, Gapt, Gusb, Gzf1, Hmces, Hspa4, Kazn, Kera, Lamtor2, Lce1e, Lgr4, Mat1a, Mcm8, Mrps14, Mybl1, Myo19, Naa30, Nlrp10, Nmnat1, Nup62, Pak1, Pcdh9, Phf3,
Phf8, Pof1b, Ppig, Ptbp3, Ptgr3, Ptk2, Ptp4a1, Ptpn4, Pwwp3b, Rev3l, Rprd1a, Sbno1, Scn1a, Sdha, Sema4f, Ska2, Slc16a4, Slc25a22, Slc7a11, Snx2, Socs6, Sp4, Sycp3, Syde2, Thap12,
Tiprl, Tmub2, Tnfrsf11b, Ttc1, Ube2s, Usp15, Vwc2, Wdfy3, Zfp641, Zmiz1

Predicted targets, score 90 to 100 (46):
- Actl6a (actin-like 6A)
- Capn3 (calpain 3)
- Card19 (caspase recruitment domain family, member 19)
- Coq6 (coenzyme Q6 monooxygenase)
- Cpne8 (copine 8)
- Dpyd (dihydropyrimidine dehydrogenase)
- Dync2li1 (dynein cytoplasmic 2 light intermediate chain 1)
- Eef2 (eukaryotic translation elongation factor 2)
- Fancl (FA complementation group L)
- Foxa2 (forkhead box A2)
- Gosr1 (golgi SNAP receptor complex member 1)
- Hopx (HOP homeobox)
- Ints5 (integrator complex subunit 5)
- Itgb3bp (integrin subunit beta 3 binding protein)
- Jam3 (junctional adhesion molecule 3)
- Kitlg (KIT ligand)
- Ldb2 (LIM domain binding 2)
- Lyn (LYN proto-oncogene, Src family tyrosine kinase)
- Meox2 (mesenchyme homeobox 2)
- Mlx (MAX dimerization protein MLX)
- Mmp20 (matrix metallopeptidase 20)
- Mmp24 (matrix metallopeptidase 24)
- Mogs (mannosyl-oligosaccharide glucosidase)
- Mpp4 (MAGUK p55 scaffold protein 4)
- Msl3 (MSL complex subunit 3)
- Nhlh2 (nescient helix loop helix 2)
- Nup205 (nucleoporin 205)
- Oat (ornithine aminotransferase)
- Oaz1 (ornithine decarboxylase antizyme 1)
- Olfm3 (olfactomedin 3)
- Osbpl8 (oxysterol binding protein-like 8)
- Pank3 (pantothenate kinase 3)
- Rarres1 (retinoic acid receptor responder 1)
- Rbfox1 (RNA binding fox-1 homolog 1)
- Stag2 (STAG2 cohesin complex component)
- Strap (serine/threonine kinase receptor associated protein)
- Tacc2 (transforming, acidic coiled-coil containing protein 2)
- Tap2 (transporter 2, ATP binding cassette subfamily B member)
- Thoc2 (THO complex subunit 2)
- Tmtc3 (transmembrane O-mannosyltransferase targeting cadherins 3)
- Trnt1 (tRNA nucleotidyl transferase 1)
- Txndc5 (thioredoxin domain containing 5)
- Vta1 (vesicle trafficking 1)
- Zbtb20 (zinc finger and BTB domain containing 20)
- Zcrb1 (zinc finger CCHC-type and RNA binding motif containing 1)
- Zfpm2 (zinc finger protein, multitype 2)

Transcript models since retired from RefSeq, score 80 or more (1):
NM_001109554
